Organism: Homo sapiens
Source: Harmonizome dataset DisGeNET Gene-Disease Associations
Set type: disease
Association: gene-disease associations curated from genetic association studies
Measurement: genetic association by data aggregation from genome-wide association and other genetic association studies

Genes (98):
- ABL1 (ABL proto-oncogene 1, non-receptor tyrosine kinase)
- ACE (angiotensin I converting enzyme)
- ADIPOQ (adiponectin, C1Q and collagen domain containing)
- ALB (albumin)
- AQP5 (aquaporin 5)
- AQP8 (aquaporin 8)
- AQP9 (aquaporin 9)
- ARR3 (arrestin 3)
- BCL2 (BCL2 apoptosis regulator)
- BCR (BCR activator of RhoGEF and GTPase)
- BMP6 (bone morphogenetic protein 6)
- CASR (calcium sensing receptor)
- CCR3 (C-C motif chemokine receptor 3)
- CCR5 (C-C motif chemokine receptor 5)
- CD34 (CD34 molecule)
- CD40 (CD40 molecule)
- CD40LG (CD40 ligand)
- CFB (complement factor B)
- CRP (C-reactive protein)
- CSF2 (colony stimulating factor 2)
- CSF3 (colony stimulating factor 3)
- CTLA4 (cytotoxic T-lymphocyte associated protein 4)
- CTSS (cathepsin S)
- CX3CL1 (C-X3-C motif chemokine ligand 1)
- CXADR (CXADR cell adhesion molecule)
- CXCL13 (C-X-C motif chemokine ligand 13)
- CXCL8 (C-X-C motif chemokine ligand 8)
- CXCL9 (C-X-C motif chemokine ligand 9)
- CXCR3 (C-X-C motif chemokine receptor 3)
- DECR1 (2,4-dienoyl-CoA reductase 1)
- DYM (dymeclin)
- ERG (ETS transcription factor ERG)
- ESR1 (estrogen receptor 1)
- F2 (coagulation factor II, thrombin)
- F2RL1 (F2R like trypsin receptor 1)
- F5 (coagulation factor V)
- FANCB (FA complementation group B)
- FASLG (Fas ligand)
- FLVCR1 (FLVCR choline and heme transporter 1)
- GDF6 (growth differentiation factor 6)
- GLO1 (glyoxalase I)
- HBA1 (hemoglobin subunit alpha 1)
- HBA2 (hemoglobin subunit alpha 2)
- HBB (hemoglobin subunit beta)
- HBG1 (hemoglobin subunit gamma 1)
- HBG2 (hemoglobin subunit gamma 2)
- HPSE (heparanase)
- ICAM1 (intercellular adhesion molecule 1)
- IDH1 (isocitrate dehydrogenase (NADP(+)) 1)
- IDO1 (indoleamine 2,3-dioxygenase 1)
- IFNG (interferon gamma)
- IL10 (interleukin 10)
- IL13 (interleukin 13)
- IL15 (interleukin 15)
- IL17A (interleukin 17A)
- IL1B (interleukin 1 beta)
- IL4 (interleukin 4)
- IL5 (interleukin 5)
- ITGB2 (integrin subunit beta 2)
- LBR (lamin B receptor)
- MDK (midkine)
- MEFV (MEFV innate immunity regulator, pyrin)
- MIF (macrophage migration inhibitory factor)
- MMP2 (matrix metallopeptidase 2)
- MMP3 (matrix metallopeptidase 3)
- MMP9 (matrix metallopeptidase 9)
- MPO (myeloperoxidase)
- MTHFR (methylenetetrahydrofolate reductase)
- MUC1 (mucin 1, cell surface associated)
- NCAM1 (neural cell adhesion molecule 1)
- NELFCD (negative elongation factor complex member C/D)
- NR1I3 (nuclear receptor subfamily 1 group I member 3)
- PC (pyruvate carboxylase)
- PLS3 (plastin 3)
- PMCH (pro-melanin concentrating hormone)
- PRKAR1A (protein kinase cAMP-dependent type I regulatory subunit alpha)
- PTN (pleiotrophin)
- PTPN6 (protein tyrosine phosphatase non-receptor type 6)
- PUF60 (poly(U) binding splicing factor 60)
- RAD23B (RAD23 nucleotide excision repair protein B)
- RBP4 (retinol binding protein 4)
- SELE (selectin E)
- SLC6A4 (solute carrier family 6 member 4)
- SPG7 (SPG7 matrix AAA peptidase subunit, paraplegin)
- STAT3 (signal transducer and activator of transcription 3)
- TFPI (tissue factor pathway inhibitor)
- TGFB1 (transforming growth factor beta 1)
- THBD (thrombomodulin)
- TLR3 (toll like receptor 3)
- TNF (tumor necrosis factor)
- TNFSF13 (TNF superfamily member 13)
- TNFSF13B (TNF superfamily member 13b)
- TP53 (tumor protein p53)
- TRIM13 (tripartite motif containing 13)
- TSPYL2 (TSPY like 2)
- VCAM1 (vascular cell adhesion molecule 1)
- VTCN1 (V-set domain containing T cell activation inhibitor 1)
- ZSWIM6 (zinc finger SWIM-type containing 6)

Set: Sweet Syndrome
Link: https://www.disgenet.org/browser/0/1/0/C0085077
